Organism: Homo sapiens
Source: Enrichr library HMDB Metabolites
Set type: enzymes and proteins linked to a metabolite
Resource: http://www.hmdb.ca/downloads

Genes (24):
CYP19A1 CYP1A1 CYP1A2 CYP1B1 CYP2A13 CYP2A6 CYP2A7 CYP2B6 CYP2C19 CYP2C8 CYP2C9 CYP2D6 CYP2E1 CYP2F1 CYP2J2 CYP2S1 CYP3A4 CYP3A43 CYP3A5 CYP3A7 CYP4B1 CYP4X1 CYP4Z1 EPHX2

Set: 5,6-Epoxy-8,11,14-eicosatrienoic acid (HMDB02190)
